DNA replication origin binding (GO:0003688)
Saccharomyces cerevisiae, YeastEnrichr library GO Molecular Function 2018

Set type: genes annotated to a Gene Ontology molecular function

Genes (35):
ABF1, ADE12, BMH1, BMH2, BRE1, CDC45, CDC53, CDC6, CLF1, DBF4, DIA2, FKH1, FKH2, HSP60, MCM1, MCM10, MCM2, MCM3, MCM4, MCM5, MCM6, MCM7, ORC1, ORC2, ORC3,
ORC4, ORC5, ORC6, POL1, RAD53, SIR3, SKP1, SLD2, SUM1, TAH11
